Organism: Homo sapiens
Source: miEAA, GO Annotations indirect mature

microRNAs (590):
hsa-let-7a-5p, hsa-let-7b-5p, hsa-let-7c-5p, hsa-let-7d-5p, hsa-let-7e-5p, hsa-let-7f-5p, hsa-let-7g-5p, hsa-let-7i-5p, hsa-miR-1-3p, hsa-miR-100-5p, hsa-miR-101-3p, hsa-miR-103b, hsa-miR-105-5p, hsa-miR-106a-5p, hsa-miR-106b-3p, hsa-miR-106b-5p, hsa-miR-10a-5p, hsa-miR-1182, hsa-miR-1184, hsa-miR-1193, hsa-miR-1203, hsa-miR-122-5p, hsa-miR-1224-3p, hsa-miR-1226-3p, hsa-miR-1227-3p,
hsa-miR-1228-3p, hsa-miR-1233-5p, hsa-miR-1236-3p, hsa-miR-1237-3p, hsa-miR-1237-5p, hsa-miR-124-3p, hsa-miR-1247-3p, hsa-miR-1251-3p, hsa-miR-1252-3p, hsa-miR-125a-3p, hsa-miR-125b-5p, hsa-miR-1262, hsa-miR-1264, hsa-miR-1267, hsa-miR-127-3p, hsa-miR-1270, hsa-miR-1271-3p, hsa-miR-1273h-5p, hsa-miR-1275, hsa-miR-1276, hsa-miR-1284, hsa-miR-1285-5p, hsa-miR-1289, hsa-miR-129-5p, hsa-miR-1292-3p,
hsa-miR-1296-3p, hsa-miR-1302, hsa-miR-1303, hsa-miR-1304-3p, hsa-miR-1305, hsa-miR-1307-3p, hsa-miR-133a-3p, hsa-miR-133a-5p, hsa-miR-134-5p, hsa-miR-136-5p, hsa-miR-139-5p, hsa-miR-140-5p, hsa-miR-142-3p, hsa-miR-143-3p, hsa-miR-143-5p, hsa-miR-145-5p, hsa-miR-1468-3p, hsa-miR-147b-3p, hsa-miR-148a-3p, hsa-miR-148b-3p, hsa-miR-149-3p, hsa-miR-149-5p, hsa-miR-150-5p, hsa-miR-151a-5p, hsa-miR-151b,
hsa-miR-152-3p, hsa-miR-1538, hsa-miR-155-5p, hsa-miR-15b-3p, hsa-miR-16-5p, hsa-miR-17-3p, hsa-miR-17-5p, hsa-miR-181a-5p, hsa-miR-181b-5p, hsa-miR-181c-5p, hsa-miR-181d-5p, hsa-miR-1827, hsa-miR-183-3p, hsa-miR-185-5p, hsa-miR-186-3p, hsa-miR-187-5p, hsa-miR-18a-3p, hsa-miR-18a-5p, hsa-miR-18b-5p, hsa-miR-1908-5p, hsa-miR-190a-3p, hsa-miR-1910-3p, hsa-miR-1914-5p, hsa-miR-1915-3p, hsa-miR-193a-3p,
hsa-miR-193a-5p, hsa-miR-193b-3p, hsa-miR-193b-5p, hsa-miR-194-3p, hsa-miR-195-5p, hsa-miR-197-3p, hsa-miR-197-5p, hsa-miR-199a-3p, hsa-miR-199b-3p, hsa-miR-202-3p, hsa-miR-202-5p, hsa-miR-203a-3p, hsa-miR-203a-5p, hsa-miR-203b-3p, hsa-miR-2054, hsa-miR-20a-5p, hsa-miR-20b-5p, hsa-miR-21-5p, hsa-miR-210-3p, hsa-miR-2110, hsa-miR-2114-3p, hsa-miR-2114-5p, hsa-miR-212-5p, hsa-miR-214-5p, hsa-miR-215-3p,
hsa-miR-22-3p, hsa-miR-221-3p, hsa-miR-222-3p, hsa-miR-222-5p, hsa-miR-24-3p, hsa-miR-2467-3p, hsa-miR-25-5p, hsa-miR-2681-3p, hsa-miR-2681-5p, hsa-miR-26a-5p, hsa-miR-26b-5p, hsa-miR-299-3p, hsa-miR-29a-3p, hsa-miR-29b-3p, hsa-miR-29c-3p, hsa-miR-302a-3p, hsa-miR-302b-3p, hsa-miR-302b-5p, hsa-miR-302c-3p, hsa-miR-302d-3p, hsa-miR-302d-5p, hsa-miR-302e, hsa-miR-302f, hsa-miR-3064-5p, hsa-miR-3065-3p,
hsa-miR-30a-3p, hsa-miR-30a-5p, hsa-miR-30b-3p, hsa-miR-30c-1-3p, hsa-miR-30c-2-3p, hsa-miR-30d-3p, hsa-miR-30e-3p, hsa-miR-3116, hsa-miR-3118, hsa-miR-3122, hsa-miR-3123, hsa-miR-3125, hsa-miR-3127-3p, hsa-miR-3129-5p, hsa-miR-3132, hsa-miR-3135b, hsa-miR-3136-5p, hsa-miR-3150a-3p, hsa-miR-3152-5p, hsa-miR-3155a, hsa-miR-3155b, hsa-miR-3160-3p, hsa-miR-3165, hsa-miR-3174, hsa-miR-3175,
hsa-miR-3179, hsa-miR-3180, hsa-miR-3180-3p, hsa-miR-3190-5p, hsa-miR-3192-5p, hsa-miR-3196, hsa-miR-3198, hsa-miR-3199, hsa-miR-3202, hsa-miR-320a-3p, hsa-miR-323b-5p, hsa-miR-324-3p, hsa-miR-337-3p, hsa-miR-339-5p, hsa-miR-342-5p, hsa-miR-34a-5p, hsa-miR-3529-3p, hsa-miR-3606-5p, hsa-miR-361-3p, hsa-miR-3612, hsa-miR-3622b-5p, hsa-miR-3652, hsa-miR-365a-3p, hsa-miR-365a-5p, hsa-miR-365b-3p,
hsa-miR-365b-5p, hsa-miR-3662, hsa-miR-3663-5p, hsa-miR-3664-5p, hsa-miR-3665, hsa-miR-367-5p, hsa-miR-3672, hsa-miR-3674, hsa-miR-3688-3p, hsa-miR-3689a-3p, hsa-miR-3689b-3p, hsa-miR-3689c, hsa-miR-3689d, hsa-miR-369-3p, hsa-miR-370-5p, hsa-miR-372-3p, hsa-miR-373-3p, hsa-miR-374a-5p, hsa-miR-374b-5p, hsa-miR-375-3p, hsa-miR-377-3p, hsa-miR-377-5p, hsa-miR-378a-5p, hsa-miR-3913-5p, hsa-miR-3916,
hsa-miR-3922-5p, hsa-miR-3925-5p, hsa-miR-3926, hsa-miR-3929, hsa-miR-3934-5p, hsa-miR-410-5p, hsa-miR-411-5p, hsa-miR-423-3p, hsa-miR-4252, hsa-miR-4257, hsa-miR-4262, hsa-miR-4267, hsa-miR-4276, hsa-miR-4281, hsa-miR-4284, hsa-miR-4286, hsa-miR-4294, hsa-miR-4298, hsa-miR-4306, hsa-miR-4307, hsa-miR-4309, hsa-miR-4311, hsa-miR-4327, hsa-miR-433-3p, hsa-miR-4418,
hsa-miR-4423-5p, hsa-miR-4430, hsa-miR-4438, hsa-miR-4439, hsa-miR-4446-3p, hsa-miR-4447, hsa-miR-4450, hsa-miR-4451, hsa-miR-4452, hsa-miR-4458, hsa-miR-4466, hsa-miR-4468, hsa-miR-4472, hsa-miR-4478, hsa-miR-4481, hsa-miR-4482-3p, hsa-miR-4487, hsa-miR-4488, hsa-miR-4490, hsa-miR-4492, hsa-miR-4495, hsa-miR-4498, hsa-miR-4500, hsa-miR-4505, hsa-miR-4509,
hsa-miR-450a-2-3p, hsa-miR-450b-3p, hsa-miR-4517, hsa-miR-4521, hsa-miR-4524a-3p, hsa-miR-4525, hsa-miR-4533, hsa-miR-4534, hsa-miR-4536-5p, hsa-miR-4537, hsa-miR-4539, hsa-miR-455-3p, hsa-miR-4635, hsa-miR-4638-5p, hsa-miR-4639-3p, hsa-miR-4644, hsa-miR-4645-5p, hsa-miR-4649-3p, hsa-miR-4651, hsa-miR-4664-5p, hsa-miR-4665-5p, hsa-miR-4673, hsa-miR-4680-5p, hsa-miR-4694-3p, hsa-miR-4695-3p,
hsa-miR-4695-5p, hsa-miR-4697-5p, hsa-miR-4701-3p, hsa-miR-4701-5p, hsa-miR-4705, hsa-miR-4708-5p, hsa-miR-4713-3p, hsa-miR-4715-3p, hsa-miR-4716-5p, hsa-miR-4722-5p, hsa-miR-4723-5p, hsa-miR-4726-3p, hsa-miR-4727-5p, hsa-miR-4728-3p, hsa-miR-4728-5p, hsa-miR-4731-5p, hsa-miR-4732-5p, hsa-miR-4735-3p, hsa-miR-4735-5p, hsa-miR-4736, hsa-miR-4738-3p, hsa-miR-4740-3p, hsa-miR-4744, hsa-miR-4745-3p, hsa-miR-4745-5p,
hsa-miR-4747-3p, hsa-miR-4756-3p, hsa-miR-4757-3p, hsa-miR-4757-5p, hsa-miR-4762-5p, hsa-miR-4763-3p, hsa-miR-4768-3p, hsa-miR-4769-3p, hsa-miR-4770, hsa-miR-4772-3p, hsa-miR-4774-3p, hsa-miR-4775, hsa-miR-4781-3p, hsa-miR-4787-5p, hsa-miR-4793-3p, hsa-miR-4794, hsa-miR-4795-5p, hsa-miR-4796-5p, hsa-miR-4797-5p, hsa-miR-4799-5p, hsa-miR-484, hsa-miR-485-5p, hsa-miR-486-3p, hsa-miR-488-3p, hsa-miR-490-3p,
hsa-miR-494-5p, hsa-miR-5001-5p, hsa-miR-5002-3p, hsa-miR-5007-5p, hsa-miR-5009-5p, hsa-miR-500a-3p, hsa-miR-500b-3p, hsa-miR-501-3p, hsa-miR-5010-5p, hsa-miR-5011-5p, hsa-miR-502-3p, hsa-miR-504-3p, hsa-miR-505-5p, hsa-miR-506-3p, hsa-miR-508-5p, hsa-miR-509-3-5p, hsa-miR-509-5p, hsa-miR-5093, hsa-miR-510-3p, hsa-miR-510-5p, hsa-miR-512-3p, hsa-miR-512-5p, hsa-miR-513a-5p, hsa-miR-5186, hsa-miR-5192,
hsa-miR-519d-3p, hsa-miR-519d-5p, hsa-miR-520a-3p, hsa-miR-520a-5p, hsa-miR-520b-3p, hsa-miR-520c-3p, hsa-miR-520d-3p, hsa-miR-520e-3p, hsa-miR-520g-3p, hsa-miR-520h, hsa-miR-522-3p, hsa-miR-525-5p, hsa-miR-526b-3p, hsa-miR-542-3p, hsa-miR-545-5p, hsa-miR-548a-3p, hsa-miR-548ag, hsa-miR-548ai, hsa-miR-548ar-3p, hsa-miR-548az-3p, hsa-miR-548ba, hsa-miR-548c-3p, hsa-miR-548e-3p, hsa-miR-548f-3p, hsa-miR-548p,
hsa-miR-548s, hsa-miR-548v, hsa-miR-550a-3-5p, hsa-miR-550a-5p, hsa-miR-550b-2-5p, hsa-miR-556-5p, hsa-miR-558, hsa-miR-5580-5p, hsa-miR-5582-3p, hsa-miR-5583-3p, hsa-miR-5587-5p, hsa-miR-5589-5p, hsa-miR-559, hsa-miR-5681a, hsa-miR-5690, hsa-miR-5692a, hsa-miR-5692b, hsa-miR-5692c, hsa-miR-5693, hsa-miR-5698, hsa-miR-570-5p, hsa-miR-5787, hsa-miR-582-3p, hsa-miR-582-5p, hsa-miR-583,
hsa-miR-589-5p, hsa-miR-590-3p, hsa-miR-601, hsa-miR-605-5p, hsa-miR-607, hsa-miR-6073, hsa-miR-608, hsa-miR-6082, hsa-miR-6083, hsa-miR-6086, hsa-miR-6088, hsa-miR-6090, hsa-miR-6131, hsa-miR-6132, hsa-miR-6134, hsa-miR-615-3p, hsa-miR-619-5p, hsa-miR-620, hsa-miR-624-3p, hsa-miR-625-5p, hsa-miR-635, hsa-miR-638, hsa-miR-640, hsa-miR-6499-3p, hsa-miR-650,
hsa-miR-6501-5p, hsa-miR-6504-3p, hsa-miR-6504-5p, hsa-miR-6506-5p, hsa-miR-6507-3p, hsa-miR-6511a-5p, hsa-miR-6512-3p, hsa-miR-6514-3p, hsa-miR-6514-5p, hsa-miR-6515-3p, hsa-miR-6516-5p, hsa-miR-653-3p, hsa-miR-658, hsa-miR-661, hsa-miR-663a, hsa-miR-664a-5p, hsa-miR-665, hsa-miR-6720-5p, hsa-miR-6730-5p, hsa-miR-6731-5p, hsa-miR-6736-5p, hsa-miR-6737-5p, hsa-miR-6741-3p, hsa-miR-6742-3p, hsa-miR-6742-5p,
hsa-miR-6744-3p, hsa-miR-6747-5p, hsa-miR-6749-3p, hsa-miR-675-5p, hsa-miR-6756-3p, hsa-miR-6756-5p, hsa-miR-6758-3p, hsa-miR-6763-5p, hsa-miR-6764-5p, hsa-miR-6765-3p, hsa-miR-6766-5p, hsa-miR-6771-3p, hsa-miR-6774-5p, hsa-miR-6776-3p, hsa-miR-6776-5p, hsa-miR-6778-3p, hsa-miR-6778-5p, hsa-miR-6779-5p, hsa-miR-6780a-5p, hsa-miR-6785-5p, hsa-miR-6787-5p, hsa-miR-6788-5p, hsa-miR-6790-3p, hsa-miR-6794-3p, hsa-miR-6799-5p,
hsa-miR-6801-5p, hsa-miR-6804-3p, hsa-miR-6805-5p, hsa-miR-6807-5p, hsa-miR-6808-5p, hsa-miR-6810-5p, hsa-miR-6811-3p, hsa-miR-6812-5p, hsa-miR-6813-3p, hsa-miR-6814-5p, hsa-miR-6815-3p, hsa-miR-6816-5p, hsa-miR-6817-5p, hsa-miR-6819-5p, hsa-miR-6821-3p, hsa-miR-6823-3p, hsa-miR-6823-5p, hsa-miR-6832-3p, hsa-miR-6832-5p, hsa-miR-6835-5p, hsa-miR-6836-5p, hsa-miR-6840-3p, hsa-miR-6842-3p, hsa-miR-6847-5p, hsa-miR-6849-3p,
hsa-miR-6851-5p, hsa-miR-6857-5p, hsa-miR-6859-5p, hsa-miR-6864-3p, hsa-miR-6866-5p, hsa-miR-6870-5p, hsa-miR-6878-3p, hsa-miR-6878-5p, hsa-miR-6880-5p, hsa-miR-6881-5p, hsa-miR-6883-5p, hsa-miR-6884-5p, hsa-miR-6886-3p, hsa-miR-6890-3p, hsa-miR-6893-5p, hsa-miR-6894-3p, hsa-miR-7106-5p, hsa-miR-7111-5p, hsa-miR-7151-3p, hsa-miR-7152-3p, hsa-miR-7153-3p, hsa-miR-7156-3p, hsa-miR-7158-3p, hsa-miR-7160-5p, hsa-miR-744-3p,
hsa-miR-759, hsa-miR-762, hsa-miR-764, hsa-miR-765, hsa-miR-766-3p, hsa-miR-769-3p, hsa-miR-7703, hsa-miR-7705, hsa-miR-7847-3p, hsa-miR-7851-3p, hsa-miR-7853-5p, hsa-miR-7977, hsa-miR-8052, hsa-miR-8055, hsa-miR-8056, hsa-miR-8058, hsa-miR-8066, hsa-miR-8076, hsa-miR-8082, hsa-miR-8085, hsa-miR-8485, hsa-miR-888-5p, hsa-miR-891a-3p, hsa-miR-891b, hsa-miR-892c-5p,
hsa-miR-921, hsa-miR-92a-1-5p, hsa-miR-92a-2-5p, hsa-miR-92b-3p, hsa-miR-93-5p, hsa-miR-935, hsa-miR-936, hsa-miR-937-5p, hsa-miR-938, hsa-miR-940, hsa-miR-942-5p, hsa-miR-943, hsa-miR-944, hsa-miR-98-5p, hsa-miR-99a-5p

microRNA set: iron-sulfur cluster assembly (GO:0016226)
